Organism: Homo sapiens
Source: RegNetwork

Targets (19):
- PDGFA (platelet derived growth factor subunit A)
- CREBBP (CREB binding lysine acetyltransferase)
- EP300 (EP300 lysine acetyltransferase)
- GMNN (geminin DNA replication inhibitor)
- VEGFA (vascular endothelial growth factor A)
- DAPK1 (death associated protein kinase 1)
- PKNOX1 (PBX/knotted 1 homeobox 1)
- THBS2 (thrombospondin 2)
- CCND1 (cyclin D1)
- NFKBIA (NFKB inhibitor alpha)
- WNT5A (Wnt family member 5A)
- CDKN1B (cyclin dependent kinase inhibitor 1B)
- FGF13 (fibroblast growth factor 13)
- FGF2 (fibroblast growth factor 2)
- NUDT6 (nudix hydrolase 6)
- MMP2 (matrix metallopeptidase 2)
- HOXB6 (homeobox B6)
- EGFR (epidermal growth factor receptor)
- CSNK2A1 (casein kinase 2 alpha 1)

Regulator: HOXB7 (homeobox B7)
